# epithelial cell-cell adhesion (GO:0090136)

Organism: Drosophila melanogaster
Source: FlyEnrichr library GO Biological Process GeneRIF
Set type: genes linked to the term through PubMed papers that mention both

Genes (16):
- alpha-Cat (alpha Catenin)
- cno (canoe)
- Dscam1 (Down syndrome cell adhesion molecule 1)
- fra (frazzled)
- Idgf1 (Imaginal disc growth factor 1)
- Idgf2 (Imaginal disc growth factor 2)
- Idgf4 (Imaginal disc growth factor 4)
- Idgf6 (Imaginal disc growth factor 6)
- Nrx-1 (Neurexin 1)
- pix (pixie)
- Rab11 (Rab11)
- Rap1 (Rap1 GTPase)
- rst (roughest)
- Sac1 (Sac1 phosphatase)
- scrib (scribble)
- shg (shotgun)
